# PIP4K2A

Organism: Homo sapiens
Source: Enrichr library BioPlex 2017
Set type: proteins that physically interact with the named protein or belong to its complex
Resource: http://bioplex.hms.harvard.edu/

Genes (87):
AHCYL1 SBF1 STRADA CAB39 ARK2N UBTF SRRM2 GPALPP1 MLLT1 AFF3 CCDC9 TCOF1 CXXC1 CCNT1 PIP5K1A PIP4K2B CCDC102A STK11 ST6GAL1 GPBP1L1 NOS1AP PNN MLLT3 ELL AP3B1
RAB11FIP1 BRD4 DNAJC13 SPEN SELENOH NOLC1 EAF2 RNPS1 BRD2 HDGFL2 ELL3 ELL2 SETD2 MEX3B LENG8 PLCD3 BRD3 BRPF1 EPB41L5 RFWD3 AFF4 ZRANB2 CWC22 LZTS2 SRSF8
NFKBIL1 PRICKLE3 CHD9 RAD18 SUN2 WDR26 PNISR PPIG NEMP1 AFF1 KANK1 EAF1 JMJD6 SETD1B CLASRP IWS1 ARL6IP4 NKAP ZNF428 RTF1 ARHGAP22 PIN1 GTF2F1 DIP2C AP3M1
EDC4 MTMR1 MEX3C ACIN1 NAF1 STRADB PIP4K2C AHCYL2 C12orf43 PPRC1 CHD8 GPATCH8
